Organism: Caenorhabditis elegans
Source: Gene Ontology annotations
Aspect: biological process
Evidence codes: IMP mutant phenotype

Genes annotated directly (2):
- pig-1 (Maternal embryonic leucine zipper kinase): involved in, IMP (occurs in M4 neuron) PMID:23851392
- sptf-3 (Specificity protein transcription factor 3): involved in, IMP (occurs in M4 neuron) PMID:23851392

GO term: neuroblast development
The process aimed at the progression of a neuroblast over time, from initial commitment of the cell to a specific state, to the mature neuroblast. It does not include processes where the neuroblast turns into a glial cell or a neuron.
Identifier: GO:0014019
Parent terms: is a cell development; part of neuroblast differentiation
